# Bisoprolol Action Pathway

Organism: Homo sapiens
Source: SMPDB, Enrichment Map gene sets

Genes (47):
ABCC8 ABCC9 ADRB1 ALG10B ATP1A1 ATP1A2 ATP1A3 ATP1A4 ATP1B1 ATP1B2 ATP1B3 ATP1B4 ATP2A2 CACNA1C CACNA1G CACNA1H CACNA2D2 CACNB1 CHRM2 DLG1 FXYD2 HCN4 KCNA5 KCND3 KCNE1
KCNE2 KCNH2 KCNIP2 KCNJ11 KCNJ2 KCNJ3 KCNJ4 KCNJ5 KCNJ8 KCNK1 KCNQ1 PLN PRKACA PRKAR1A RYR2 SCN5A SLC8A1 SNTA1 SNTB1 SNTB2 TPM1 TPM2

Identifier: SMP0000300
